Organism: Xenopus tropicalis
Source: Alliance of Genome Resources disease annotations
Evidence codes: IEA electronic annotation

Associated genes (1):
- f9 (coagulation factor 9): implicated via orthology, IEA based on F9 (Hsa)

Disease: X-linked warfarin sensitivity
An inherited metabolic disorder that is characterized by bleeding complications when given warfarin for anticoagulation and that has material basis in variation in the F9 gene on chromosome Xq27.
Identifier: DOID:0080839
Synonyms: COUMARIN SENSITIVITY, X-LINKED
Parent terms: is a warfarin sensitivity
